GO term: carnosine metabolic process
Species: Bos taurus
Database: Gene Ontology annotations
Description: The chemical reactions and pathways involving the dipeptide beta-alanyl-L-histidine (carnosine).
Identifier: GO:0035498
Synonyms: carnosine metabolism
Parent terms: is a amino acid metabolic process; is a carboxylic acid metabolic process
Child terms with annotated genes: carnosine biosynthetic process (1)
Aspect: biological process
Evidence codes: IBA biological aspect of ancestor; IEA electronic annotation

Genes annotated directly (1):
- CARNMT1 (carnosine N-methyltransferase 1): involved in, IBA; IEA

Further genes annotated to more specific terms (1):
CARNS1
